# KIN4

Organism: Saccharomyces cerevisiae
Source: YeastEnrichr library PPI Hubs BioGRID 2018
Set type: interaction partners of the named gene

Genes (51):
LGE1 RRD1 CSN9 CNM67 SES1 SPC72 CDC15 BFA1 SFI1 AKR1 NOP12 DRS1 YML083C NBP1 ANY1 CMD1 IST2 RRP14 KEL1 ALK2 TOS1 NOG1 RNH70 CRM1 RRP5
RPF2 CCR4 WHI3 YRB1 SEC2 SPC110 SPC42 ISW1 SBP1 IFA38 UFD4 ELM1 LFT1 SSB2 YCF1 DHH1 ERB1 AVO2 LTE1 PAH1 RRS1 RTS1 NUD1 SAS10 SCT1
YML096W
